# shield

Organism: Danio rerio
Source: FishEnrichr library Anatomy GeneRIF Predicted zscore
Set type: genes predicted for the term from their co-expression with genes already linked to it

Genes (43):
- alcamb (activated leukocyte cell adhesion molecule b)
- bmp2a (bone morphogenetic protein 2a)
- bmp2b (bone morphogenetic protein 2b)
- bmper (BMP binding endothelial regulator)
- cdx4 (caudal type homeobox 4)
- dld (deltaD)
- dlx3b (distal-less homeobox 3b)
- fbl (fibrillarin rRNA 2'-O-methyltransferase)
- fgf3 (fibroblast growth factor 3)
- fgf8a (fibroblast growth factor 8a)
- foxa3 (forkhead box A3)
- foxc1a (forkhead box C1a)
- foxd3 (forkhead box D3)
- gata2a (GATA binding protein 2a)
- greb1 (growth regulating estrogen receptor binding 1)
- gsc (goosecoid)
- her1 (hairy-related 1)
- her8a (hairy-related 8a)
- hes3 (hes family bHLH transcription factor 3)
- hes4 (hes family bHLH transcription factor 4)
- ism1 (isthmin 1)
- meox1 (mesenchyme homeobox 1)
- msgn1 (mesogenin 1)
- myod1 (myogenic differentiation 1)
- noto (notochord homeobox)
- nrarpa (NOTCH regulated ankyrin repeat protein a)
- olig4 (oligodendrocyte transcription factor 4)
- prp
- ripply1 (ripply transcriptional repressor 1)
- rpl36 (ribosomal protein L36)
- sae1 (SUMO1 activating enzyme subunit 1)
- sec31a (SEC31 homolog A, COPII coat complex component)
- selenon (selenoprotein N)
- smo (smoothened, frizzled class receptor)
- snai1a (snail family zinc finger 1a)
- sox32 (SRY-box transcription factor 32)
- sp7 (Sp7 transcription factor)
- sulf1 (sulfatase 1)
- tbxta (T-box transcription factor Ta)
- wls (Wnt ligand secretion mediator)
- wnt5b (wingless-type MMTV integration site family, member 5b)
- wnt8-2 (protein Wnt-8a ORF2)
- yap1 (Yes1 associated transcriptional regulator)
